Organism: Drosophila melanogaster
Source: FlyBase gene groups

Members (9):
Stt3A, OstDelta, kud, Ost48, CG9662, CG31460, CG33774, Dad1, CG33303

Gene group: Oligosaccharyl transferase a complex (OSTA)
Identifier: FBgg0001340
Parent terms: subgroup of Oligosaccharyltransferase complexes (OST-C)
